Organism: Homo sapiens
Source: Harmonizome dataset InterPro Predicted Protein Domain Annotations
Set type: protein domain
Association: protein-protein domain associations by sequence similarity to domain signatures
Measurement: association by computational motif search

Genes (8):
GIMAP2, GIMAP5, GIMAP7, GIMAP1, GIMAP8, GIMAP6, GIMAP4, GIMD1

Gene list: AIG1-type guanine nucleotide-binding (G) domain
Link: https://www.ebi.ac.uk/interpro/entry/IPR006703
